Organism: Caenorhabditis elegans
Source: WormEnrichr library GO Biological Process AutoRIF Predicted zscore
Set type: genes predicted for the term from their co-expression with genes already linked to it

Genes (200):
aat-5, acs-17, acy-1, acy-3, aex-3, apl-1, asd-2, atgp-1, atln-2, B0198.3, bam-2, blmp-1, bug-1, C02B10.3, C11E4.6, C14A4.12, C26D10.6, C29H12.6, C34F6.10, C35E7.4, camt-1, ccch-1, cdh-9, cfi-1, ckk-1,
ckr-2, clc-6, clip-1, cpna-5, daf-19, daf-4, daf-5, deb-1, dep-1, DH11.5, dip-2, dlk-1, dmsr-1, efn-2, egl-15, egl-19, egl-30, egl-44, egl-8, ephx-1, exc-5, exc-7, F07C6.4, F10E7.9, F10G8.8,
F14B8.5, F21D12.3, F22B7.1, F26F12.3, F28C1.3, F28E10.1, F32B5.6, F32B5.7, F33G12.6, F37A8.5, F42C5.9, F43B10.1, F46G10.2, F54D1.6, F54E4.3, F57A8.1, fbxl-1, fdgt-1, fln-2, fmil-1, frm-3, frm-7, gbb-1, gfrl-1, gid-2,
gpa-7, gpb-1, gpcp-1, H10E21.5, hda-4, hif-1, hlb-1, hlh-30, ikb-1, inx-1, inx-10, inx-5, inx-6, jnk-1, jph-1, K02A6.3, K05F1.6, K09F5.6, kin-2, kin-29, kpc-1, ldb-1, let-756, lev-10, lin-59,
lit-1, lpr-2, lron-3, mab-31, mapk-15, marc-5, mef-2, mig-39, miz-1, mnk-1, mpz-1, ncr-1, nep-21, nep-26, nhr-1, nhr-3, nhr-40, nhr-88, nhx-4, nlg-1, nlr-1, nrx-1, olrn-1, pac-1, par-1,
pde-4, pef-1, pitp-1, plc-1, plx-2, ptl-1, ptp-1, ptp-3, ptr-5, R05G6.10, R07G3.8, rgs-6, rig-3, rig-6, rpm-1, sad-1, saeg-1, sem-4, shn-1, sipa-1, slo-1, sma-9, smp-1, soc-2, spv-1,
sup-12, sup-37, svh-5, syd-1, T01D3.3, T01E8.1, T12A7.2, T13H5.1, T14B1.1, T19C3.4, T23F2.2, T28D6.4, tag-278, tax-6, tent-5, toe-4, tpa-1, ttx-1, tub-2, uig-1, unc-1, unc-103, unc-13, unc-14, unc-16,
unc-2, unc-36, unc-43, unc-44, unc-49, unc-53, unc-70, unc-73, unc-82, unc-83, unc-9, vab-3, vhp-1, W03G11.4, W06H8.6, wdr-62, Y43F8C.3, Y54G2A.26, Y64G10A.7, Y97E10AR.1, zag-1, ZC443.3, zfh-2, zfp-1, ZK287.1

Set: positive regulation of nematode larval development (GO:0061063)
